Organism: Homo sapiens
Source: Enrichr library IDG Drug Targets 2022
Set type: protein targets of a drug or compound
Resource: https://drugcentral.org/

Genes (10):
ACHE KCNH2 PDE11A PDE5A PDE6A PDE6B PDE6C PDE6D PDE6G PDE6H

Gene set: Tadalafil
